GO term: prenylcysteine oxidase activity
Species: Aspergillus nidulans FGSC A4
Database: Gene Ontology annotations
Description: Catalysis of the reaction: S-prenyl-L-cysteine + O2 + H2O = a prenal + L-cysteine + H2O2.
Identifier: GO:0001735
Parent terms: is a oxidoreductase activity, acting on a sulfur group of donors, oxygen as acceptor
Aspect: molecular function
Evidence codes: IBA biological aspect of ancestor; IEA electronic annotation

Genes annotated directly (1):
- ANIA_03057 (putative prenylcysteine lyase): enables, IBA; IEA
